Organism: Caenorhabditis elegans
Source: WormBase phenotype annotations

Genes whose perturbation gives this phenotype (28):
- ama-1 (DNA-directed RNA polymerase II subunit RPB1): (RNAi) WBPaper00037131
- deps-1 (P-granule-associated protein deps-1): (allele) WB:WBVar00000497; (allele) WB:WBVar00000499; (allele) WB:WBVar00000501; 1 more
- div-1 (DNA polymerase alpha subunit B): (allele) WB:WBVar00000484
- gtbp-1 (Ras GTPase-activating protein-binding protein gtbp-1): (RNAi) WBPaper00025139
- hpl-2 (Chromobox protein homolog hpl-2): (allele) WBPaper00046104
- K01G5.13: (allele) WBPaper00046104
- meg-1 (Protein meg-1): (allele) WBPaper00031440; (RNAi) WBPaper00031440
- mes-1 (Protein mes-1): (allele) WBPaper00001477; (allele) WB:WBVar00000484
- mes-2 (Histone-lysine N-methyltransferase mes-2): (allele) WBPaper00001477
- mes-3 (Polycomb protein mes-3): (allele) WBPaper00001477
- mes-4 (Histone-lysine N-methyltransferase mes-4): (allele) WBPaper00001477; (allele) WBPaper00037131; (RNAi) WBPaper00025139; 1 more
- mes-5: (allele) WBPaper00001477
- mes-6 (Polycomb protein mes-6): (allele) WBPaper00001477
- met-1 (Histone-lysine N-methyltransferase): (allele) WBPaper00037131
- met-2 (Histone-lysine N-methyltransferase met-2): (allele) WBPaper00046104
- mrg-1 (Mortality factor related protein 1): (RNAi) WBPaper00025139
- par-2 (RING-type domain-containing protein): (allele) WBPaper00001032
- par-3 (PDZ domain-containing protein;Partitioning defective protein 3): (allele) WBPaper00001032
- par-4 (Serine/threonine-protein kinase par-4): (allele) WBPaper00001032
- par-5 (14-3-3 domain-containing protein;14-3-3-like protein 1): (allele) WBPaper00005079; (RNAi) WBPaper00027682
- pgl-1 (Guanyl-specific ribonuclease pgl-1): (allele) WB:WBVar00054562
- rtcb-1 (RNA-splicing ligase RtcB homolog): (allele) WBPaper00046051
- sas-7 (Spindle assembly abnormal protein 7): (allele) WBPaper00050643
- set-1 (Histone-lysine N-methyltransferase set-1;SET domain-containing protein): (allele) WBPaper00048953
- set-2 (Histone-lysine N-methyltransferase set-2): (RNAi) WBPaper00005020
- set-25 (Histone-lysine N-methyltransferase set-25): (allele) WBPaper00046104
- set-31 (SET domain-containing protein): (RNAi) WBPaper00025139
- vpr-1 (Major sperm protein): (allele) WBPaper00051395

Phenotype: maternal effect sterile
Sterility caused by aberrant maternal components required for normal postembryonic development and/or function of the germ line.
Identifier: WBPhenotype:0001504
Parent terms: is a sterile progeny
